Organism: Homo sapiens
Source: miEAA, GO Annotations indirect mature

microRNAs (6):
hsa-let-7b-5p hsa-miR-218-5p hsa-miR-615-3p hsa-miR-769-3p hsa-miR-769-5p hsa-miR-877-5p

microRNA set: U2 snRNA 3'-end processing (GO:0034474)
